Organism: Homo sapiens
Source: miEAA, miRPathDB Reactome mature

microRNAs (48):
hsa-miR-100-5p, hsa-miR-125b-1-3p, hsa-miR-130a-3p, hsa-miR-130b-3p, hsa-miR-138-5p, hsa-miR-140-5p, hsa-miR-144-5p, hsa-miR-145-5p, hsa-miR-146a-5p, hsa-miR-186-5p, hsa-miR-18a-5p, hsa-miR-203a-3p, hsa-miR-205-5p, hsa-miR-206, hsa-miR-212-3p, hsa-miR-22-3p, hsa-miR-224-5p, hsa-miR-29a-3p, hsa-miR-29b-3p, hsa-miR-301a-3p, hsa-miR-301b-3p, hsa-miR-31-5p, hsa-miR-324-5p, hsa-miR-331-3p, hsa-miR-34c-5p,
hsa-miR-365a-3p, hsa-miR-3666, hsa-miR-378a-3p, hsa-miR-423-3p, hsa-miR-4295, hsa-miR-451a, hsa-miR-454-3p, hsa-miR-4639-5p, hsa-miR-4643, hsa-miR-5003-5p, hsa-miR-506-3p, hsa-miR-518c-5p, hsa-miR-550a-3p, hsa-miR-651-3p, hsa-miR-653-5p, hsa-miR-6737-5p, hsa-miR-675-5p, hsa-miR-6786-3p, hsa-miR-6812-5p, hsa-miR-6819-5p, hsa-miR-708-5p, hsa-miR-92a-3p, hsa-miR-95-3p

microRNA set: Transcriptional regulation by RUNX2
